Relations of Homo sapiens BRD4 in curated interaction databases, through Pathway Commons (part 1 of 2)

BRD4 interacts with AARS1 (BioGRID) [PMID 32416067]; AARS2 (BioGRID) [PMID 31239290]; AATF (BioGRID) [PMID 30554943]; ABCA12 (BioGRID) [PMID 31753913]; ABCE1 (BioGRID) [PMID 31239290, 32416067]; ABCF1 (BioGRID) [PMID 30554943, 31239290]; ABT1 (BioGRID) [PMID 32416067]; ACAT1 (BioGRID) [PMID 32416067]; ACIN1 (BioGRID) [PMID 30554943, 32416067]; ACLY (BioGRID) [PMID 31239290]; ACP1 (BioGRID) [PMID 32416067]; ACSS2 (BioGRID) [PMID 32416067]; ACTC1 (BioGRID) [PMID 30890647]; ACTG1 (BioGRID) [PMID 31239290]; ACTL6A (BioGRID) [PMID 30554943]; ACTN1 (BioGRID) [PMID 30554943]; ACTR5 (BioGRID) [PMID 30554943]; ADAR (BioGRID) [PMID 31239290, 32416067]; ADK (BioGRID) [PMID 32416067]; ADNP (BioGRID) [PMID 30554943, 32416067]; ADRM1 (BioGRID) [PMID 32416067, 35987950]; ADSS2 (BioGRID) [PMID 32416067]; AFF1 (BioGRID) [PMID 21030982, 24367103]; AHCTF1 (BioGRID) [PMID 31239290]; AHNAK (BioGRID) [PMID 32416067].
BRD4 interacts with AHSA1 (BioGRID) [PMID 31239290, 32416067]; AIDA (IntAct) [PMID 22761572]; AIP (BioGRID) [PMID 32416067]; AK1 (BioGRID) [PMID 21555454, 32416067]; AKR1B1 (BioGRID) [PMID 32416067]; AKR1C1 (BioGRID) [PMID 32416067]; AKR1C2 (BioGRID) [PMID 32416067]; AKR1C3 (BioGRID) [PMID 32416067]; ALYREF (BioGRID) [PMID 31239290, 32416067, 35987950]; AMD1 (BioGRID) [PMID 30554943]; ANAPC1 (BioGRID) [PMID 32416067, 35831314]; ANAPC7 (BioGRID) [PMID 32416067]; ANP32A (BioGRID) [PMID 32416067, 35987950]; ANP32B (BioGRID) [PMID 32416067, 35987950]; ANP32E (BioGRID) [PMID 32416067]; ANXA1 (BioGRID) [PMID 32416067]; ANXA2 (BioGRID) [PMID 32416067]; ANXA3 (BioGRID) [PMID 32416067]; ANXA4 (BioGRID) [PMID 32416067]; ANXA5 (BioGRID) [PMID 32416067]; ANXA7 (BioGRID) [PMID 32416067]; AP1S1 (BioGRID) [PMID 32416067]; AP2M1 (BioGRID) [PMID 32416067]; AP3M1 (BioGRID) [PMID 26344197]; APEX1 (BioGRID) [PMID 32416067].
BRD4 interacts with API5 (BioGRID) [PMID 32416067]; APOC3 (BioGRID) [PMID 32416067]; AQR (BioGRID) [PMID 32416067]; AR (IntAct/DIP/BioGRID) [PMID 24759320, 28805820, 33640491]; ARFIP2 (IntAct) [PMID 22761572]; ARGLU1 (BioGRID) [PMID 32416067]; ARHGAP45 (BioGRID) [PMID 30554943]; ARHGDIA (BioGRID) [PMID 32416067]; ARHGEF33 (BioGRID) [PMID 31753913]; ARID3B (BioGRID) [PMID 31239290]; ARIH1 (BioGRID) [PMID 32416067]; ARIH2 (BioGRID) [PMID 32416067]; ARL3 (BioGRID) [PMID 35987950]; ARPC1A (BioGRID) [PMID 30554943]; ARRB1 (BioGRID) [PMID 31239290]; ARRB2 (BioGRID) [PMID 30554943, 31239290]; ASCL1 (BioGRID) [PMID 26253517]; ASH1L (BioGRID) [PMID 30554943]; ASNS (BioGRID) [PMID 30554943, 32416067]; ASS1 (BioGRID) [PMID 32416067]; ASXL1 (BioGRID) [PMID 34536441]; ASXL2 (BioGRID) [PMID 34536441]; ASXL3 (BioGRID) [PMID 32669118, 34536441]; ATAD5 (IntAct/BioGRID) [PMID 21555454, 24981860, 30554943, 31753913, 32416067, 33961781]; ATF1 (BioGRID) [PMID 31239290, 32416067, 35987950].
BRD4 interacts with ATF7 (BioGRID) [PMID 32416067]; ATG3 (BioGRID) [PMID 32416067]; ATG7 (BioGRID) [PMID 32416067]; ATIC (BioGRID) [PMID 32416067]; ATM (BioGRID) [PMID 32416067]; ATP1A1 (BioGRID) [PMID 31239290]; ATP5F1A (BioGRID) [PMID 31239290]; ATP5F1B (BioGRID) [PMID 31239290]; ATP5F1C (BioGRID) [PMID 30554943]; ATP5PO (BioGRID) [PMID 31239290]; ATP6V1A (BioGRID) [PMID 32416067]; ATR (BioGRID) [PMID 32416067]; ATRX (BioGRID) [PMID 30554943, 31239290, 32416067]; ATXN10 (BioGRID) [PMID 32416067]; ATXN2L (BioGRID) [PMID 31239290]; AURKA (BioGRID) [PMID 32416067]; AURKAIP1 (BioGRID) [PMID 30554943]; AURKB (BioGRID) [PMID 32416067]; BABAM2 (BioGRID) [PMID 32416067]; BAG1 (BioGRID) [PMID 33961781]; BAG2 (BioGRID) [PMID 31239290, 33961781]; BAG6 (BioGRID) [PMID 35987950]; BAIAP2 (BioGRID) [PMID 21555454, 30554943]; BAIAP2L1 (BioGRID) [PMID 21555454, 30554943]; BANF1 (BioGRID) [PMID 30554943, 32416067].
BRD4 interacts with BAZ1A (IntAct/BioGRID) [PMID 22761572, 32416067]; BAZ1B (BioGRID) [PMID 30554943, 32416067]; BCAR1 (BioGRID) [PMID 33001583]; BCAS2 (BioGRID) [PMID 32416067, 35987950]; BCCIP (BioGRID) [PMID 32416067]; BCL2 (BioGRID) [PMID 31594641]; BCL2L13 (IntAct) [PMID 22761572]; BCLAF1 (BioGRID) [PMID 32416067, 35987950]; BCOR (BioGRID) [PMID 35987950]; BDP1 (DIP) [PMID 27291650]; BICRA (BioGRID) [PMID 21555454, 29374058, 30554943, 35987950]; BLM (BioGRID) [PMID 32416067]; BLVRA (BioGRID) [PMID 32416067, 35271311]; BMI1 (BioGRID) [PMID 30554943]; BMS1 (BioGRID) [PMID 31239290]; BOD1L1 (BioGRID) [PMID 32416067, 35987950]; BOP1 (BioGRID) [PMID 30554943, 31239290, 32416067]; BPTF (BioGRID) [PMID 32416067]; BRAT1 (BioGRID) [PMID 32416067]; BRD2 (DIP/BioGRID) [PMID 21555454, 24759320, 30554943, 31239290, 31753913, 32416067]; BRD3 (DIP/BioGRID) [PMID 21555454, 24759320, 26344197, 30554943, 31753913, 32416067]; BRD8 (BioGRID) [PMID 31753913, 32416067]; BRD9 (BioGRID) [PMID 21555454, 29374058, 30554943, 31753913, 32416067]; BRDT (BioGRID) [PMID 31753913]; BRIX1 (BioGRID) [PMID 30554943, 31239290].
BRD4 interacts with BROX (BioGRID) [PMID 32416067]; BRPF3 (BioGRID) [PMID 31753913]; BTBD1 (IntAct) [PMID 18305892, 22761572]; BTBD2 (IntAct) [PMID 18305892]; BTF3 (BioGRID) [PMID 32416067]; BTF3L4 (BioGRID) [PMID 32416067]; BUB3 (BioGRID) [PMID 32416067]; BZW1 (BioGRID) [PMID 32416067]; C11orf58 (BioGRID) [PMID 35987950]; C17orf49 (BioGRID) [PMID 30554943, 32416067]; C1orf226 (BioGRID) [PMID 30554943]; C1orf35 (BioGRID) [PMID 32416067]; C2CD5 (BioGRID) [PMID 31753913]; C7orf25 (IntAct) [PMID 16169070]; C8orf33 (IntAct/BioGRID) [PMID 21900206, 31239290]; CACTIN (BioGRID) [PMID 32416067]; CACYBP (BioGRID) [PMID 32416067]; CAD (BioGRID) [PMID 31239290, 32416067]; CALU (BioGRID) [PMID 30554943]; CAMKV (IntAct/BioGRID) [PMID 28514442, 32707033, 33961781]; CAND1 (BioGRID) [PMID 32416067]; CAPG (BioGRID) [PMID 32416067]; CAPN1 (BioGRID) [PMID 30554943]; CAPN2 (BioGRID) [PMID 32416067]; CAPRIN1 (BioGRID) [PMID 31239290].
BRD4 interacts with CARM1 (BioGRID) [PMID 32416067]; CASP1 (BioGRID) [PMID 32416067]; CASP8 (IntAct) [PMID 22761572]; CASP8AP2 (BioGRID) [PMID 32416067]; CAV1 (BioGRID) [PMID 32416067]; CAVIN1 (BioGRID) [PMID 32416067]; CBFB (BioGRID) [PMID 32416067]; CBR1 (BioGRID) [PMID 32416067]; CBX1 (BioGRID) [PMID 30554943]; CBX3 (BioGRID) [PMID 30554943, 31239290, 32416067, 34079125]; CBX4 (BioGRID) [PMID 30554943, 32416067]; CBX5 (BioGRID) [PMID 30554943, 31239290, 32416067]; CBX6 (BioGRID) [PMID 30554943]; CBX8 (BioGRID) [PMID 30554943]; CCAR1 (BioGRID) [PMID 32416067]; CCAR2 (BioGRID) [PMID 31239290, 32416067, 35987950]; CCDC12 (BioGRID) [PMID 32416067]; CCDC124 (BioGRID) [PMID 31239290]; CCHCR1 (IntAct) [PMID 18305892]; CCNA2 (BioGRID) [PMID 32416067]; CCNC (DIP/BioGRID) [PMID 20098423, 30554943, 32416067]; CCND1 (BioGRID) [PMID 31594641]; CCNH (BioGRID) [PMID 32416067]; CCNK (DIP/BioGRID) [PMID 26659056, 32416067]; CCNT1 (BIND/IntAct/DIP/BioGRID) [PMID 16109376, 16109377, 17690245, 18039861, 20098423, 21555454 and 7 more].
BRD4 interacts with CCNT2 (IntAct/BioGRID) [PMID 16109376, 24360279, 32416067]; CCT2 (BioGRID) [PMID 31239290, 32416067]; CCT3 (BioGRID) [PMID 31239290, 32416067]; CCT4 (BioGRID) [PMID 31239290, 32416067]; CCT5 (BioGRID) [PMID 31239290, 32416067]; CCT6A (BioGRID) [PMID 31239290, 32416067]; CCT7 (BioGRID) [PMID 32416067]; CCT8 (BioGRID) [PMID 32416067]; CD2BP2 (BioGRID) [PMID 31239290, 32416067]; CDC16 (BioGRID) [PMID 32416067]; CDC20 (IntAct) [PMID 22761572]; CDC23 (BioGRID) [PMID 32416067]; CDC27 (BioGRID) [PMID 30554943, 31239290]; CDC37 (BioGRID) [PMID 32416067]; CDC42 (BioGRID) [PMID 32416067]; CDC45 (BioGRID) [PMID 32416067]; CDC5L (IntAct/BioGRID) [PMID 20467437, 31239290, 32416067, 35987950]; CDC73 (IntAct/DIP/BioGRID) [PMID 26659056, 32416067]; CDCA7L (BioGRID) [PMID 32416067]; CDCP1 (IntAct) [PMID 22761572]; CDH15 (BioGRID) [PMID 31753913]; CDIPT (IntAct) [PMID 22761572]; CDK1 (BioGRID) [PMID 31239290, 32416067]; CDK11B (BioGRID) [PMID 32416067]; CDK12 (DIP/BioGRID) [PMID 26659056, 32416067].
BRD4 interacts with CDK13 (BioGRID) [PMID 32416067]; CDK2 (BioGRID) [PMID 32416067]; CDK2AP1 (BioGRID) [PMID 30554943]; CDK5 (BioGRID) [PMID 32416067]; CDK7 (BioGRID) [PMID 32416067]; CDK8 (IntAct/DIP) [PMID 20098423]; CDK9 (IntAct/DIP/BioGRID) [PMID 16109376, 16109377, 16980611, 17643375, 17690245, 18039861 and 12 more]; CDKN2AIP (BioGRID) [PMID 32416067]; CDKN2AIPNL (BioGRID) [PMID 32416067]; CEBPA (IntAct) [PMID 12692227]; CEBPB (IntAct/BioGRID) [PMID 12692227, 32416067]; CELF1 (BioGRID) [PMID 35987950]; CENPB (BioGRID) [PMID 32416067]; CENPC (BioGRID) [PMID 32416067]; CENPH (BioGRID) [PMID 32416067]; CEP170 (BioGRID) [PMID 31239290]; CEP350 (IntAct) [PMID 22761572]; CEP78 (BioGRID) [PMID 30554943]; CETN2 (BioGRID) [PMID 32416067]; CFDP1 (BioGRID) [PMID 32416067]; CFL1 (BioGRID) [PMID 31239290]; CHAF1A (BioGRID) [PMID 30554943, 32416067, 33567268]; CHAF1B (BioGRID) [PMID 30554943, 32416067]; CHAMP1 (BioGRID) [PMID 32416067]; CHD1 (BioGRID) [PMID 30554943, 32416067].
BRD4 interacts with CHD1L (BioGRID) [PMID 32416067]; CHD2 (BioGRID) [PMID 30554943, 32416067]; CHD3 (BioGRID) [PMID 30554943, 32416067]; CHD4 (DIP/BioGRID) [PMID 21555454, 27291650, 30554943, 31239290, 32416067, 32744500 and 1 more]; CHD8 (BioGRID) [PMID 26626481, 30554943, 32416067]; CHD9 (BioGRID) [PMID 30554943, 32416067]; CHERP (BioGRID) [PMID 31239290, 35987950]; CHFR (IntAct) [PMID 16169070]; CHTF18 (BioGRID) [PMID 32416067]; CHTOP (BioGRID) [PMID 30554943, 32416067]; CIAO2B (BioGRID) [PMID 32416067]; CIAPIN1 (BioGRID) [PMID 32416067]; CITED1 (IntAct) [PMID 10982355]; CKAP5 (BioGRID) [PMID 31239290]; CKM (BioGRID) [PMID 21555454]; CLDN1 (IntAct) [PMID 16169070]; CLIC1 (BioGRID) [PMID 32416067, 35987950]; CLNS1A (BioGRID) [PMID 31239290]; CLTC (BioGRID) [PMID 30554943, 31239290]; CMAS (BioGRID) [PMID 32416067]; CMPK1 (BioGRID) [PMID 32416067]; CNDP2 (BioGRID) [PMID 32416067]; COMT (BioGRID) [PMID 32416067]; COPA (BioGRID) [PMID 31239290, 32416067]; COPB1 (BioGRID) [PMID 30554943].
BRD4 interacts with COPB2 (BioGRID) [PMID 32416067]; COPS2 (BioGRID) [PMID 32416067]; COPS4 (BioGRID) [PMID 35987950]; COPS5 (IntAct/BioGRID) [PMID 27107012]; CORO1A (BioGRID) [PMID 32416067]; COTL1 (BioGRID) [PMID 32416067]; CPNE1 (BioGRID) [PMID 32416067, 35987950]; CPNE3 (BioGRID) [PMID 30554943, 32416067]; CPSF1 (BioGRID) [PMID 32416067]; CPSF2 (BioGRID) [PMID 32416067]; CPSF3 (BioGRID) [PMID 32416067]; CPSF6 (BioGRID) [PMID 35987950]; CPSF7 (BioGRID) [PMID 31239290, 32416067, 35987950]; CREB1 (BioGRID) [PMID 35987950]; CREBBP (BioGRID) [PMID 32416067]; CRK (IntAct/BioGRID) [PMID 17474147, 32416067]; CRNKL1 (BioGRID) [PMID 32416067]; CROCC (BioGRID) [PMID 30554943]; CSDE1 (BioGRID) [PMID 31239290, 32416067]; CSE1L (BioGRID) [PMID 32416067]; CSNK1A1 (BioGRID) [PMID 32416067]; CSNK2A1 (BioGRID) [PMID 31239290, 32416067]; CSNK2A2 (BioGRID) [PMID 30554943, 31239290, 32416067]; CSNK2B (BioGRID) [PMID 31239290, 32416067]; CST1 (IntAct/BioGRID) [PMID 24981860].
BRD4 interacts with CSTB (BioGRID) [PMID 35987950]; CSTF1 (BioGRID) [PMID 32416067]; CSTF2 (BioGRID) [PMID 32416067, 35987950]; CSTF2T (BioGRID) [PMID 32416067]; CSTF3 (BioGRID) [PMID 32416067]; CT45A5 (BioGRID) [PMID 33961781]; CTBP1 (BioGRID) [PMID 35987950]; CTBP2 (BioGRID) [PMID 32416067]; CTCF (BioGRID) [PMID 32416067]; CTNNB1 (BioGRID) [PMID 32416067]; CTNNBL1 (BioGRID) [PMID 32416067]; CTNND1 (BioGRID) [PMID 32416067]; CTR9 (BioGRID) [PMID 32416067, 33567268]; CTTN (BioGRID) [PMID 32416067]; CUL1 (BioGRID) [PMID 28805820, 32416067]; CUL2 (BioGRID) [PMID 32416067, 33567268]; CUL3 (BioGRID) [PMID 28805820, 32416067]; CUL4A (BioGRID) [PMID 32416067]; CUL4B (BioGRID) [PMID 30945288, 32416067]; CUL5 (BioGRID) [PMID 32416067]; CWF19L1 (BioGRID) [PMID 32416067]; CYP1A1 (IntAct/BioGRID) [PMID 26186194, 28514442, 33961781]; DAZAP1 (BioGRID) [PMID 35987950]; DCAF16 (BioGRID) [PMID 31209349]; DCAF7 (BioGRID) [PMID 32416067].
BRD4 interacts with DDB1 (BioGRID) [PMID 32416067]; DDB2 (BioGRID) [PMID 32416067]; DDOST (BioGRID) [PMID 32416067]; DDX1 (BioGRID) [PMID 32416067]; DDX10 (BioGRID) [PMID 30554943, 31239290]; DDX17 (BioGRID) [PMID 30554943, 31239290]; DDX18 (BioGRID) [PMID 30554943, 31753913, 32416067]; DDX23 (BioGRID) [PMID 31239290, 32416067]; DDX27 (BioGRID) [PMID 30554943]; DDX39B (BioGRID) [PMID 31239290, 35987950]; DDX3X (BioGRID) [PMID 31239290]; DDX41 (BioGRID) [PMID 32416067]; DDX42 (BioGRID) [PMID 32416067]; DDX46 (BioGRID) [PMID 32416067]; DDX47 (BioGRID) [PMID 31239290, 32416067]; DDX5 (BioGRID) [PMID 31239290]; DDX50 (BioGRID) [PMID 31239290]; DEK (BioGRID) [PMID 30554943, 32416067, 35987950]; DFFA (BioGRID) [PMID 32416067, 35987950]; DHX15 (BioGRID) [PMID 31239290, 32416067]; DHX16 (BioGRID) [PMID 31239290, 32416067]; DHX38 (BioGRID) [PMID 32416067]; DHX40 (BioGRID) [PMID 30554943]; DHX9 (BioGRID) [PMID 31239290, 32416067]; DIAPH1 (BioGRID) [PMID 32416067].
BRD4 interacts with DIDO1 (BioGRID) [PMID 32416067]; DIS3 (BioGRID) [PMID 32416067]; DKC1 (BioGRID) [PMID 30554943, 31239290, 32416067]; DLGAP5 (BioGRID) [PMID 31239290]; DMAP1 (BioGRID) [PMID 26344197, 30554943, 32416067]; DNAJA1 (BioGRID) [PMID 32416067]; DNAJA2 (BioGRID) [PMID 32416067]; DNAJB1 (BioGRID) [PMID 32416067, 35987950]; DNAJB12 (BioGRID) [PMID 32416067]; DNAJB4 (BioGRID) [PMID 32416067]; DNAJB6 (BioGRID) [PMID 32416067]; DNAJC17 (BioGRID) [PMID 32416067]; DNAJC7 (BioGRID) [PMID 32416067]; DNAJC8 (BioGRID) [PMID 32416067, 35987950]; DNAJC9 (BioGRID) [PMID 30554943, 32416067]; DNM1L (BioGRID) [PMID 32416067]; DNM2 (BioGRID) [PMID 31239290]; DNMT1 (BioGRID) [PMID 30554943, 31239290, 32416067]; DNTTIP2 (BioGRID) [PMID 30554943]; DPF2 (BioGRID) [PMID 32416067]; DPY30 (BioGRID) [PMID 32416067]; DPYSL2 (BioGRID) [PMID 32416067]; DSC2 (BioGRID) [PMID 30554943, 31239290]; DSP (BioGRID) [PMID 31239290]; DSTN (BioGRID) [PMID 32416067].
BRD4 interacts with DUT (BioGRID) [PMID 35987950]; DYNC1H1 (BioGRID) [PMID 30554943]; E2F1 (BioGRID) [PMID 30554943]; E2F4 (BioGRID) [PMID 35253629]; EAPP (BioGRID) [PMID 32416067]; EBNA1BP2 (BioGRID) [PMID 31239290]; ECPAS (BioGRID) [PMID 32416067]; EDC3 (BioGRID) [PMID 32416067]; EDF1 (BioGRID) [PMID 32416067, 35987950]; EED (BioGRID) [PMID 32416067]; EEF1A1 (BioGRID) [PMID 32416067]; EEF1B2 (BioGRID) [PMID 32416067]; EEF1D (BioGRID) [PMID 31239290, 32416067]; EEF1G (BioGRID) [PMID 31239290, 32416067]; EEF2 (BioGRID) [PMID 31239290, 32416067]; EFHD2 (BioGRID) [PMID 32416067]; EFL1 (BioGRID) [PMID 32416067]; EFTUD2 (BioGRID) [PMID 31239290]; EGFR (BioGRID) [PMID 31444232]; EGLN1 (BioGRID) [PMID 31239290]; EGLN2 (BioGRID) [PMID 31239290]; EGLN3 (BioGRID) [PMID 31239290]; EHD2 (BioGRID) [PMID 32416067]; EHMT1 (BioGRID) [PMID 32416067]; EHMT2 (BioGRID) [PMID 32416067].
BRD4 interacts with EIF2A (BioGRID) [PMID 32416067]; EIF2AK2 (BioGRID) [PMID 31239290, 32416067]; EIF2B1 (BioGRID) [PMID 32416067]; EIF2S1 (BioGRID) [PMID 31239290, 32416067]; EIF2S2 (BioGRID) [PMID 31239290, 32416067]; EIF2S3 (BioGRID) [PMID 31239290]; EIF3A (BioGRID) [PMID 31239290, 32416067]; EIF3B (BioGRID) [PMID 31239290, 32416067]; EIF3C (BioGRID) [PMID 31239290]; EIF3D (BioGRID) [PMID 31239290]; EIF3F (BioGRID) [PMID 32416067]; EIF3G (BioGRID) [PMID 32416067]; EIF3I (BioGRID) [PMID 31239290, 32416067]; EIF3J (BioGRID) [PMID 32416067]; EIF3L (BioGRID) [PMID 32416067]; EIF3M (BioGRID) [PMID 32416067]; EIF4A1 (BioGRID) [PMID 31239290, 32416067]; EIF4A3 (BioGRID) [PMID 31239290, 32416067]; EIF4B (BioGRID) [PMID 31239290]; EIF4G1 (BioGRID) [PMID 31239290, 32416067]; EIF4G2 (BioGRID) [PMID 32416067]; EIF4H (BioGRID) [PMID 32416067]; EIF5A (BioGRID) [PMID 32416067]; EIF5B (BioGRID) [PMID 31239290, 32416067]; EIF6 (IntAct) [PMID 22761572].
BRD4 interacts with ELAC2 (BioGRID) [PMID 32416067]; ELAVL1 (BioGRID) [PMID 19322201, 31239290, 35987950]; ELOA (BioGRID) [PMID 32416067]; ELOB (BioGRID) [PMID 32416067, 33567268]; ELOC (BioGRID) [PMID 32416067, 33567268]; EMD (BioGRID) [PMID 32416067]; EMG1 (BioGRID) [PMID 30554943]; ENO1 (BioGRID) [PMID 31239290]; ENY2 (BioGRID) [PMID 32416067]; EP300 (BioGRID) [PMID 20676058, 24945803, 30428346, 32416067]; EP400 (IntAct/BioGRID) [PMID 20133580, 32416067]; EPB41 (BioGRID) [PMID 31239290]; EPRS1 (BioGRID) [PMID 31239290]; ERCC2 (BioGRID) [PMID 32416067]; ERCC3 (BioGRID) [PMID 32416067]; ERG (BioGRID) [PMID 28805820]; ERH (BioGRID) [PMID 31239290, 32416067]; ESD (BioGRID) [PMID 32416067]; ESF1 (BioGRID) [PMID 32416067]; ESR2 (BioGRID) [PMID 29509190]; ETF1 (BioGRID) [PMID 32416067]; ETV6 (BioGRID) [PMID 32416067]; EWSR1 (BioGRID) [PMID 35987950]; EXOSC10 (BioGRID) [PMID 31239290, 32416067]; EXOSC2 (BioGRID) [PMID 32416067].
BRD4 interacts with EZH2 (IntAct/BioGRID) [PMID 22761572, 27634302, 888800000289]; FABP5 (BioGRID) [PMID 32416067]; FAM50A (BioGRID) [PMID 32416067, 35987950]; FAM50B (BioGRID) [PMID 32416067]; FAM90A1 (IntAct/BioGRID) [PMID 26186194, 28514442, 33961781, 35016035]; FAM98B (BioGRID) [PMID 32416067]; FANCD2 (BioGRID) [PMID 32416067]; FANCI (BioGRID) [PMID 32416067]; FARSA (BioGRID) [PMID 32416067]; FARSB (BioGRID) [PMID 32416067]; FASN (BioGRID) [PMID 31239290, 32416067]; FBL (BioGRID) [PMID 30554943, 31239290]; FBXL18 (BioGRID) [PMID 30554943]; FGF11 (BioGRID) [PMID 33961781]; FIBP (BioGRID) [PMID 31753913]; FIP1L1 (BioGRID) [PMID 31239290, 32416067]; FKBP15 (BioGRID) [PMID 32416067]; FKBP1A (BioGRID) [PMID 32416067]; FKBP3 (BioGRID) [PMID 32416067]; FKBP4 (BioGRID) [PMID 32416067]; FKBP5 (BioGRID) [PMID 32416067]; FLII (BioGRID) [PMID 30554943, 31239290]; FLNA (BioGRID) [PMID 31239290]; FMR1 (BioGRID) [PMID 31239290]; FOSL1 (BioGRID) [PMID 32416067].
BRD4 interacts with FOXK1 (BioGRID) [PMID 31239290, 32416067]; FOXK2 (BioGRID) [PMID 31239290, 32416067, 35987950]; FSCN1 (BioGRID) [PMID 31239290, 32416067]; FTSJ3 (BioGRID) [PMID 30554943, 31239290]; FUBP1 (BioGRID) [PMID 32416067, 35987950]; FUBP3 (BioGRID) [PMID 32416067]; FUS (BioGRID) [PMID 31239290, 35987950]; FXR1 (BioGRID) [PMID 31239290]; FXR2 (BioGRID) [PMID 31239290]; G3BP1 (BioGRID) [PMID 31239290]; G6PD (BioGRID) [PMID 32416067]; GANAB (BioGRID) [PMID 30554943]; GAPDH (BioGRID) [PMID 31239290]; GART (BioGRID) [PMID 31239290]; GAS7 (BioGRID) [PMID 31753913]; GATA1 (BioGRID) [PMID 30554943]; GATA4 (BioGRID) [PMID 35182466]; GATAD2A (BioGRID) [PMID 30554943, 32416067]; GATAD2B (BioGRID) [PMID 30554943, 31239290, 32416067, 35987950]; GBE1 (BioGRID) [PMID 32416067]; GDI2 (BioGRID) [PMID 32416067]; GEMIN5 (BioGRID) [PMID 32416067]; GFPT1 (BioGRID) [PMID 32416067]; GINS1 (BioGRID) [PMID 32416067]; GINS2 (BioGRID) [PMID 32416067].
BRD4 interacts with GINS3 (BioGRID) [PMID 32416067]; GINS4 (BioGRID) [PMID 32416067]; GIPC1 (BioGRID) [PMID 32416067]; GLRX3 (BioGRID) [PMID 32416067]; GMPS (BioGRID) [PMID 31239290, 32416067, 35987950]; GNL2 (BioGRID) [PMID 31239290]; GNL3 (BioGRID) [PMID 30554943, 32416067]; GPATCH4 (BioGRID) [PMID 31753913]; GPATCH8 (BioGRID) [PMID 32416067, 35987950]; GPI (BioGRID) [PMID 32416067]; GPKOW (BioGRID) [PMID 32416067, 35987950]; GPS2 (IntAct) [PMID 22761572]; GPSM1 (IntAct/BioGRID) [PMID 26186194, 28514442, 33961781]; GRB2 (IntAct) [PMID 17474147]; GSTP1 (BioGRID) [PMID 32416067]; GTF2B (IntAct/BioGRID) [PMID 9311902, 22761572, 32416067]; GTF2E1 (BioGRID) [PMID 32416067]; GTF2E2 (BioGRID) [PMID 32416067]; GTF2F1 (BioGRID) [PMID 31239290, 32416067]; GTF2F2 (BioGRID) [PMID 31239290, 32416067, 35987950]; GTF2I (BioGRID) [PMID 30554943, 32416067, 35987950]; GTF3C1 (BioGRID) [PMID 32416067]; GTF3C2 (BioGRID) [PMID 32416067]; GTF3C3 (BioGRID) [PMID 32416067]; GTF3C4 (BioGRID) [PMID 32416067].
BRD4 interacts with GTF3C5 (BioGRID) [PMID 32416067]; GTF3C6 (BioGRID) [PMID 32416067]; GTPBP4 (BioGRID) [PMID 30554943, 31239290, 31753913, 32416067]; H1-0 (BioGRID) [PMID 30554943, 31239290]; H1-10 (BioGRID) [PMID 31239290]; H1-2 (BioGRID) [PMID 31239290, 32416067]; H1-3 (BioGRID) [PMID 31239290]; H1-4 (BioGRID) [PMID 31239290]; H1-5 (BioGRID) [PMID 32416067]; H2AC12 (BioGRID) [PMID 32416067]; H2AC14 (BioGRID) [PMID 31239290]; H2AC21 (BioGRID) [PMID 30554943]; H2AC4 (BioGRID) [PMID 32416067, 33567268]; H2AC8 (BioGRID) [PMID 32416067, 33567268]; H2AZ1 (BioGRID) [PMID 32416067]; H2AZ2 (BioGRID) [PMID 31239290, 35987950]; H2BC10 (BioGRID) [PMID 31239290, 34079125]; H2BC11 (BioGRID) [PMID 32416067]; H2BC12 (BioGRID) [PMID 31239290, 32416067]; H2BC21 (BioGRID) [PMID 35271311]; H2BC26 (BioGRID) [PMID 31239290]; H2BC3 (BioGRID) [PMID 27248496, 33567268]; H2BC4 (BioGRID) [PMID 31239290, 34079125]; H2BC6 (BioGRID) [PMID 31239290, 34079125]; H2BC7 (BioGRID) [PMID 31239290, 34079125].
BRD4 interacts with H2BC8 (BioGRID) [PMID 31239290, 34079125]; H3-3A (BioGRID) [PMID 27626385, 32416067, 36089195]; H3-3B (BioGRID) [PMID 27626385, 32416067, 36089195]; H3C1 (IntAct/BioGRID) [PMID 19766566, 29568061, 30554943, 32416067, 36089195]; H3C10 (IntAct/BioGRID) [PMID 19766566, 29568061, 30554943, 32416067, 36089195]; H3C11 (IntAct/BioGRID) [PMID 19766566, 29568061, 30554943, 32416067, 36089195]; H3C12 (IntAct/BioGRID) [PMID 19766566, 29568061, 30554943, 32416067, 36089195]; H3C13 (BioGRID) [PMID 18500820, 31239290]; H3C14 (BioGRID) [PMID 18500820, 31239290]; H3C15 (BioGRID) [PMID 18500820, 31239290]; H3C2 (IntAct/BioGRID) [PMID 19766566, 29568061, 30554943, 32416067, 36089195]; H3C3 (IntAct/BioGRID) [PMID 19766566, 29568061, 30554943, 32416067, 36089195]; H3C4 (IntAct/BioGRID) [PMID 19766566, 29568061, 30554943, 32416067, 36089195]; H3C6 (IntAct/BioGRID) [PMID 19766566, 29568061, 30554943, 32416067, 36089195]; H3C7 (IntAct/BioGRID) [PMID 19766566, 29568061, 30554943, 32416067, 36089195]; H3C8 (IntAct/BioGRID) [PMID 19766566, 29568061, 30554943, 32416067, 36089195]; H4C1 (IntAct/DIP/BioGRID) [PMID 12840145, 18500820, 19766566, 24361270, 24525235, 27248496 and 4 more]; H4C11 (IntAct/DIP/BioGRID) [PMID 12840145, 18500820, 19766566, 24361270, 24525235, 27248496 and 4 more]; H4C12 (IntAct/DIP/BioGRID) [PMID 12840145, 18500820, 19766566, 24361270, 24525235, 27248496 and 4 more]; H4C13 (IntAct/DIP/BioGRID) [PMID 12840145, 18500820, 19766566, 24361270, 24525235, 27248496 and 4 more]; H4C14 (IntAct/DIP/BioGRID) [PMID 12840145, 18500820, 19766566, 24361270, 24525235, 27248496 and 4 more]; H4C15 (IntAct/DIP/BioGRID) [PMID 12840145, 18500820, 19766566, 24361270, 24525235, 27248496 and 4 more]; H4C16 (IntAct/DIP/BioGRID) [PMID 12840145, 18500820, 19766566, 24361270, 24525235, 27248496 and 4 more]; H4C2 (IntAct/DIP/BioGRID) [PMID 12840145, 18500820, 19766566, 24361270, 24525235, 27248496 and 4 more]; H4C3 (IntAct/DIP/BioGRID) [PMID 12840145, 18500820, 19766566, 24361270, 24525235, 27248496 and 4 more].
BRD4 interacts with H4C4 (IntAct/DIP/BioGRID) [PMID 12840145, 18500820, 19766566, 24361270, 24525235, 27248496 and 4 more]; H4C5 (IntAct/DIP/BioGRID) [PMID 12840145, 18500820, 19766566, 24361270, 24525235, 27248496 and 4 more]; H4C6 (IntAct/DIP/BioGRID) [PMID 12840145, 18500820, 19766566, 24361270, 24525235, 27248496 and 4 more]; H4C8 (IntAct/DIP/BioGRID) [PMID 12840145, 18500820, 19766566, 24361270, 24525235, 27248496 and 4 more]; H4C9 (IntAct/DIP/BioGRID) [PMID 12840145, 18500820, 19766566, 24361270, 24525235, 27248496 and 4 more]; HADHA (BioGRID) [PMID 31239290]; HASPIN (BioGRID) [PMID 30554943]; HAT1 (BioGRID) [PMID 32416067]; HAX1 (BioGRID) [PMID 30554943]; HCFC1 (BioGRID) [PMID 32416067, 35987950]; HDAC1 (BioGRID) [PMID 30554943, 31239290, 32416067, 32744500, 34709266, 888800000289]; HDAC2 (BioGRID) [PMID 32416067, 32744500]; HDAC3 (BioGRID) [PMID 32416067]; HDDC3 (BioGRID) [PMID 35987950]; HDGF (BioGRID) [PMID 32416067, 35987950]; HDGFL2 (BioGRID) [PMID 31239290, 32416067, 35987950]; HEATR1 (BioGRID) [PMID 30554943]; HELLS (BioGRID) [PMID 32416067]; HERC2 (BioGRID) [PMID 30554943]; HEXIM1 (BioGRID) [PMID 16109377, 18039861, 32416067]; HIC2 (BioGRID) [PMID 31239290]; HINT1 (BioGRID) [PMID 32416067]; HLTF (BioGRID) [PMID 32416067]; HMG20A (BioGRID) [PMID 32416067]; HMGA1 (BioGRID) [PMID 31239290, 32416067].
BRD4 interacts with HMGB1 (BioGRID) [PMID 32416067, 35987950]; HMGB2 (BioGRID) [PMID 32416067, 35987950]; HMGB3 (BioGRID) [PMID 32416067, 35987950]; HMGN1 (BioGRID) [PMID 32416067]; HMGN2 (BioGRID) [PMID 32416067]; HMGN3 (BioGRID) [PMID 30554943, 32416067]; HMGN4 (BioGRID) [PMID 32416067]; HMGXB4 (BioGRID) [PMID 30554943]; HNF4A (BIND) [PMID 14988562]; HNRNPA0 (BioGRID) [PMID 31239290, 35987950]; HNRNPA1 (BioGRID) [PMID 31239290, 35987950]; HNRNPA2B1 (BioGRID) [PMID 31239290]; HNRNPA3 (BioGRID) [PMID 31239290, 35987950]; HNRNPAB (BioGRID) [PMID 31239290, 35987950]; HNRNPC (BioGRID) [PMID 31239290]; HNRNPD (BioGRID) [PMID 31239290, 35987950]; HNRNPDL (BioGRID) [PMID 31239290, 35987950]; HNRNPF (BioGRID) [PMID 31239290, 35987950]; HNRNPH1 (BioGRID) [PMID 31239290, 35987950]; HNRNPH2 (BioGRID) [PMID 30554943, 35987950]; HNRNPH3 (BioGRID) [PMID 31239290, 35987950]; HNRNPK (BioGRID) [PMID 30554943, 31239290]; HNRNPL (BioGRID) [PMID 31239290, 35987950]; HNRNPLL (BioGRID) [PMID 32416067]; HNRNPR (BioGRID) [PMID 31239290].
BRD4 interacts with HNRNPU (BioGRID) [PMID 31239290]; HNRNPUL2 (BioGRID) [PMID 32416067]; HOXA10 (BioGRID) [PMID 31239290]; HOXA3 (BioGRID) [PMID 31239290]; HOXC9 (IntAct) [PMID 18305892, 22761572]; HP1BP3 (BioGRID) [PMID 30554943, 31239290, 32416067]; HSP90AA1 (BioGRID) [PMID 31239290, 32416067]; HSP90AB1 (BioGRID) [PMID 31239290]; HSP90B1 (BioGRID) [PMID 31239290]; HSPA1A (BioGRID) [PMID 31239290, 33961781]; HSPA1B (BioGRID) [PMID 31239290, 33961781]; HSPA2 (BioGRID) [PMID 31239290, 33961781]; HSPA4 (BioGRID) [PMID 31239290]; HSPA4L (BioGRID) [PMID 31239290]; HSPA5 (IntAct/BioGRID) [PMID 22761572, 31239290]; HSPA6 (BioGRID) [PMID 31239290]; HSPA7 (BioGRID) [PMID 31239290, 33961781]; HSPA8 (BioGRID) [PMID 31239290]; HSPA9 (BioGRID) [PMID 31239290]; HSPB1 (IntAct/BioGRID) [PMID 22761572, 32416067]; HSPD1 (BioGRID) [PMID 31239290]; HTATSF1 (BioGRID) [PMID 32416067, 35987950]; HTRA1 (BioGRID) [PMID 31753913]; HUWE1 (BioGRID) [PMID 33567268]; IARS1 (BioGRID) [PMID 31239290].
BRD4 interacts with IFI16 (BioGRID) [PMID 32416067]; IGF2BP3 (BioGRID) [PMID 31239290]; IGFBP1 (BioGRID) [PMID 31753913]; IGLL5 (BioGRID) [PMID 32416067]; IK (BioGRID) [PMID 31239290, 32416067]; IL17F (BioGRID) [PMID 33961781]; ILF2 (BioGRID) [PMID 31239290, 32416067]; ILF3 (BioGRID) [PMID 31239290, 32416067, 35987950]; ILKAP (BioGRID) [PMID 32416067]; IMMT (BioGRID) [PMID 32416067]; IMPDH2 (BioGRID) [PMID 32416067]; INA (BioGRID) [PMID 30554943]; INCENP (BioGRID) [PMID 32416067]; INIP (BioGRID) [PMID 35987950]; INO80 (BioGRID) [PMID 30554943, 32416067]; INO80B (BioGRID) [PMID 28561026, 31753913]; INTS1 (BioGRID) [PMID 32416067]; INTS13 (BioGRID) [PMID 30554943, 32416067]; INTS3 (BioGRID) [PMID 30554943]; INTS7 (BioGRID) [PMID 30554943]; INTS9 (BioGRID) [PMID 30554943]; IPO5 (BioGRID) [PMID 32416067]; IPO7 (BioGRID) [PMID 32416067]; IQGAP1 (BioGRID) [PMID 32416067]; IRF2BP1 (BioGRID) [PMID 32416067].
BRD4 interacts with IRF2BP2 (BioGRID) [PMID 32416067, 35987950]; IRF2BPL (BioGRID) [PMID 32416067]; IRGQ (BioGRID) [PMID 35987950]; IRS4 (BioGRID) [PMID 31239290]; IRX2 (BioGRID) [PMID 32416067]; ISY1 (BioGRID) [PMID 32416067]; ITGB4 (IntAct) [PMID 22761572]; IWS1 (BioGRID) [PMID 32416067]; JMJD6 (IntAct/DIP/BioGRID) [PMID 21555454, 23455924, 24360279, 27291650, 28514442, 29176719 and 5 more]; JPT2 (BioGRID) [PMID 32416067]; JUN (IntAct/BioGRID) [PMID 25609649, 31239290]; JUNB (BioGRID) [PMID 32416067]; KANSL3 (BioGRID) [PMID 32416067]; KARS1 (BioGRID) [PMID 32416067]; KAT2A (BioGRID) [PMID 32416067]; KAT2B (IntAct) [PMID 11744716]; KAT5 (BioGRID) [PMID 32416067]; KAT6A (BioGRID) [PMID 34536441]; KAT7 (IntAct/BioGRID) [PMID 22761572, 30554943, 32416067]; KAT8 (BioGRID) [PMID 19766566, 32416067]; KBTBD8 (BioGRID) [PMID 30554943]; KCNE3 (BioGRID) [PMID 33961781]; KCTD9 (BioGRID) [PMID 32416067]; KDM1A (BioGRID) [PMID 32416067]; KDM1B (BioGRID) [PMID 31753913, 32416067].
BRD4 interacts with KDM2A (BioGRID) [PMID 32416067]; KDM3B (BioGRID) [PMID 32416067, 35987950]; KDM5B (BioGRID) [PMID 19336002]; KDM5C (IntAct/DIP/BioGRID) [PMID 20133580, 32416067]; KDM6A (BioGRID) [PMID 32416067]; KHDRBS1 (BioGRID) [PMID 30554943, 31239290, 32416067]; KHSRP (BioGRID) [PMID 31239290, 32416067, 35987950]; KIF11 (BioGRID) [PMID 31239290]; KIF20A (IntAct/BioGRID) [PMID 22761572, 31239290]; KIF22 (BioGRID) [PMID 31239290]; KIF23 (BioGRID) [PMID 32416067]; KIF2A (BioGRID) [PMID 30554943, 31239290]; KIF2C (BioGRID) [PMID 30554943]; KIF4A (BioGRID) [PMID 31239290, 32416067]; KIF5B (BioGRID) [PMID 31239290]; KLF5 (BioGRID) [PMID 32416067]; KLHL20 (BioGRID) [PMID 33961781]; KMT2A (BioGRID) [PMID 30554943, 32416067]; KMT5B (BioGRID) [PMID 30554943, 31753913]; KNOP1 (BioGRID) [PMID 31753913]; KPNA2 (BioGRID) [PMID 31239290]; KPNA3 (BioGRID) [PMID 30554943, 31239290]; KPNB1 (BioGRID) [PMID 30554943, 31239290]; KRT18 (BioGRID) [PMID 31239290]; KYNU (BioGRID) [PMID 32416067].
BRD4 interacts with LARP1 (BioGRID) [PMID 31239290]; LARP7 (IntAct/DIP/BioGRID) [PMID 26659056, 32416067]; LAS1L (BioGRID) [PMID 30554943]; LASP1 (BioGRID) [PMID 32416067]; LDHA (BioGRID) [PMID 31239290]; LDHB (BioGRID) [PMID 31239290]; LDHC (BioGRID) [PMID 21555454]; LEO1 (BioGRID) [PMID 32416067]; LGALS1 (BioGRID) [PMID 32416067]; LGALS3 (BioGRID) [PMID 32416067]; LIG3 (BioGRID) [PMID 30554943, 31239290, 32416067]; LMNA (BioGRID) [PMID 30419336, 31239290]; LMNB1 (BioGRID) [PMID 31239290]; LMNB2 (BioGRID) [PMID 31239290, 32416067]; LONP1 (BioGRID) [PMID 32416067]; LRRC47 (BioGRID) [PMID 31239290]; LRRC59 (BioGRID) [PMID 31239290, 32416067]; LRWD1 (BioGRID) [PMID 30554943]; LSM4 (BioGRID) [PMID 35987950]; LTA4H (BioGRID) [PMID 32416067]; LYAR (BioGRID) [PMID 32416067]; MACROH2A1 (BioGRID) [PMID 30554943, 31239290, 32416067]; MACROH2A2 (BioGRID) [PMID 30554943]; MAD1L1 (BioGRID) [PMID 32416067, 35987950]; MAD2L1 (BioGRID) [PMID 32416067].
BRD4 interacts with MAFF (BioGRID) [PMID 32416067]; MAGEC2 (BioGRID) [PMID 32416067]; MAP1S (IntAct) [PMID 22761572]; MAP2K3 (BioGRID) [PMID 32416067]; MAP3K7 (BioGRID) [PMID 31239290]; MAP4 (BioGRID) [PMID 31239290, 32416067]; MAP7D3 (BioGRID) [PMID 31239290]; MAPK1 (BioGRID) [PMID 32416067]; MAPRE1 (BioGRID) [PMID 32416067]; MAT2A (BioGRID) [PMID 31239290, 32416067]; MAT2B (BioGRID) [PMID 35987950]; MATR3 (BioGRID) [PMID 30554943, 31239290, 32416067, 35987950]; MAU2 (BioGRID) [PMID 30554943, 32416067]; MBD2 (BioGRID) [PMID 32416067]; MBD3 (BioGRID) [PMID 30554943, 32416067]; MBD4 (BioGRID) [PMID 32416067]; MCM2 (BioGRID) [PMID 31239290, 32416067]; MCM3 (BioGRID) [PMID 31239290, 32416067, 35987950]; MCM4 (BioGRID) [PMID 32416067]; MCM5 (BioGRID) [PMID 31239290, 32416067]; MCM6 (BioGRID) [PMID 31239290, 32416067, 35987950]; MCM7 (BioGRID) [PMID 31239290, 32416067]; MCMBP (BioGRID) [PMID 32416067]; MDC1 (BioGRID) [PMID 30554943, 32416067, 35987950]; MDH1 (BioGRID) [PMID 32416067].
BRD4 interacts with MDN1 (BioGRID) [PMID 30554943, 32416067]; MECP2 (BioGRID) [PMID 31239290]; MED1 (IntAct/DIP/BioGRID) [PMID 19766566, 20098423, 30554943, 31239290, 32416067, 33567268 and 1 more]; MED10 (BioGRID) [PMID 30554943]; MED11 (BioGRID) [PMID 30554943, 32416067]; MED12 (DIP/BioGRID) [PMID 16109376, 20098423, 32416067]; MED13 (DIP/BioGRID) [PMID 20098423, 32416067]; MED13L (BioGRID) [PMID 32416067]; MED14 (BioGRID) [PMID 16109376, 30554943, 32416067, 33567268]; MED15 (DIP/BioGRID) [PMID 20098423, 30554943, 32416067]; MED16 (BioGRID) [PMID 30554943, 32416067, 33567268]; MED17 (BioGRID) [PMID 16109376, 30554943, 32416067]; MED18 (BioGRID) [PMID 32416067]; MED19 (BioGRID) [PMID 30554943, 32416067]; MED20 (BioGRID) [PMID 30554943, 32416067]; MED21 (BioGRID) [PMID 30554943, 32416067]; MED22 (BioGRID) [PMID 30554943, 32416067]; MED23 (BioGRID) [PMID 30554943, 32416067, 33567268]; MED24 (BioGRID) [PMID 16109376, 30554943, 32416067]; MED25 (BioGRID) [PMID 30554943, 32416067]; MED26 (DIP/BioGRID) [PMID 20098423, 30554943, 32416067]; MED27 (BioGRID) [PMID 30554943, 32416067]; MED28 (BioGRID) [PMID 32416067]; MED29 (BioGRID) [PMID 30554943, 32416067]; MED30 (BioGRID) [PMID 30554943, 32416067].
BRD4 interacts with MED31 (BioGRID) [PMID 30554943]; MED4 (BioGRID) [PMID 30554943, 32416067]; MED6 (BioGRID) [PMID 32416067]; MED8 (BioGRID) [PMID 32416067]; MED9 (BioGRID) [PMID 30554943]; MEIS2 (BioGRID) [PMID 35987950]; MEPCE (BioGRID) [PMID 32416067]; MESD (IntAct/BioGRID) [PMID 21900206]; METTL14 (BioGRID) [PMID 32416067]; METTL16 (BioGRID) [PMID 32416067]; METTL3 (BioGRID) [PMID 32416067]; MFAP1 (BioGRID) [PMID 31239290, 32416067]; MFAP4 (BioGRID) [PMID 32416067]; MGA (IntAct/BioGRID) [PMID 22761572, 31239290]; MIS18BP1 (BioGRID) [PMID 32416067]; MKI67 (BioGRID) [PMID 31239290, 32416067, 35987950]; MLKL (BioGRID) [PMID 31753913]; MLLT1 (BioGRID) [PMID 21964340]; MMGT1 (IntAct/BioGRID) [PMID 26496610]; MMS19 (BioGRID) [PMID 32416067]; MNAT1 (BioGRID) [PMID 32416067]; MORC2 (BioGRID) [PMID 32416067]; MORF4L2 (BioGRID) [PMID 31239290]; MPHOSPH8 (BioGRID) [PMID 32416067]; MRE11 (BioGRID) [PMID 32416067, 35987950].